492 min post first-cleavage Ce
Caenorhabditis elegans, WormBase development annotations

The time period encompassing the 492nd minute post first cleavage at 20 Centigrade with respect to Sulston's lineage tree.

Identifier: WBls:0000603
Parent terms: is a occurrent; is a C. elegans life stage occurring during 2-fold embryo; part of 2-fold embryo Ce

Genes expressed at this stage: WBPaper00040986 (56):
myrf-2, nfyb-1, F21D5.9, nhr-171, nhr-49, zip-8, mnm-2, dsl-1, elt-1, nhr-25, dhhc-10, nhr-69, tbx-8, nhr-68, eor-1, glp-1, madf-10, mab-5, fkh-4, alr-1, unc-130, attf-4, cdc-5L, nhr-23, ceh-43,
egl-5, C25D7.10, C50F7.5, die-1, ama-1, sup-37, elt-6, sdz-28, saeg-2, rbm-26, ceh-16, ceh-6, ges-1, moe-3, cep-1, rad-54.L2, R144.3, swsn-7, egl-27, ttx-3, ceh-21, tps-2, lin-39, lsy-27, pgp-3,
gadr-1, pal-1, pha-4, cnd-1, lin-26, ceh-41
